# diethylstilbestrol

Organism: Homo sapiens
Source: DSigDB
Evidence: approved drug, ChEMBL activity

Targets (9):
- NR1H4 (nuclear receptor subfamily 1 group H member 4): Potency 39810.7 nM; Potency 44668.4 nM
- GMNN (geminin DNA replication inhibitor): Potency 23715.0 nM
- RORC (RAR related orphan receptor C): Potency 33491.5 nM
- NFE2L2 (NFE2 like bZIP transcription factor 2): Potency 29849.3 nM
- SLC5A7 (solute carrier family 5 member 7): IC50 12589.2 nM
- CYP2D6 (cytochrome P450 family 2 subfamily D member 6 (gene/pseudogene))
- CYP2C19 (cytochrome P450 family 2 subfamily C member 19)
- CYP2C9 (cytochrome P450 family 2 subfamily C member 9)
- CYP3A4 (cytochrome P450 family 3 subfamily A member 4): Potency 10000.0 nM
